Organism: Mus musculus
Source: Enrichr library Allen Brain Atlas
Set type: genes expressed above or below the brain average in a brain structure
Resource: http://www.brain-map.org/

Up-regulated or higher (301):
Abca1 Abca12 Abhd15 ACSM2A Ada Adamts2 Adamts7 Adgrg6 Aebp1 Aldh1a2 Aloxe3 Amn Ankk1 Ankrd44 Ap1m2 Apoh Arl9 Arsi Arsk Awat2 Bcas1 Bche Best1 Bmp2 Bnc2
Bpifb2 Bst1 C10ORF82 C11ORF94 C15ORF40 C15ORF48 C16ORF70 C16ORF78 C19ORF38 C19ORF81 C1ORF111 C1ORF112 C1ORF177 C1ORF185 C2cd4c C2ORF73 C2ORF82 C3ar1 C5ORF46 C6ORF201 C7ORF31 Ca9 Calcrl Catsperg2 Cd209b
Cdcp1 Cecr2 Cercam Cfh Cfi Chrdl1 Cited1 Clec11a CMTM2 Cnot6 Col1a1 Col1a2 Commd1 Coxfa4l2 Crispld2 Crybb2 Crygb Crygn Cst5 Cxcr5 Cyp20a1 CYP3A7 Cyth4 Dcaf6 Ddr2
Decr1 Dhx35 Diaph3 Dkk1 Dock5 Dpy19l4 Drd5 Dut Dynlt5 Edn1 Efcab9 Efemp1 Egflam Eya2 Fam180a Fam181b Fam3b Fcgrt Fen1 Fermt1 Fmr1 Foxd1 Gata4 Gatad2a Gdf3
Ggps1 Gjb6 Gjd3 Gk Gk5 Gli3 Gpc5 Gpr15 Gramd2a Grpel2 Grxcr1 Gstcd Hal Hephl1 Higd1c Hk3 Hnf1a Hoxc9 Hp Hpse Hspb3 Igf2 Il1f10 Il1rl1 Il24
Ino80c Irx2 Irx4 Itgae Itih2 Itih4 Itm2a Kcnk5 Kcnmb2 Kctd19 Kel KIF4A Klk10 Klrd1 KRTAP13-2 Nrl Ldlrad3 Lilrb4a Lipm Loxl4 Lpcat2 Lpo Lrrc14b Lrrc69 Lrriq4
Lrtm1 Ly6g5c Ly6g6d Lyg1 Mad2l1bp Mecp2 Hgf Mex3c Mfng Mill2 Mmp10 Mmp27 Mrc2 Myf5 Myl9 Myo1f Napsa Nek2 Nek3 Neurod4 Nhej1 Nid1 Ninj2 Ninl Npas1
Npnt Nr2e3 Nt5c2 Nt5e Nup210l Nxt2 Oas2 Oas3 Opn1mw Or13d1 Or2ag1 Or4b1 Or51d1 Or51f2 Or5i1 Or6f1 Otud6a Pask Pax5 Pbk Pbx3 Pdss2 Pfkfb1 Pfn4 Pgk2
Pign Piwil4 Pkmyt1 Pkp4 Pla2r1 Plch1 Plcxd3 Plin5 Polg2 Ppl Prdm6 Prdm9 Prf1 Prkag3 Ptger2 Pth2r Qtrt2 Rac3 Reg3g Renbp Rfesd Rhbdl2 Rhcg Rhoh Rilp
Ripor3 Rnase11 Rnase12 Zfp36 Rpe65 Rpgrip1l Rps20 Rps27l Rwdd4a Serpinb7 Serpind1 Serpinh1 Sfxn1 Shmt2 Shroom4 Slc16a3 Slc26a11 Slc43a1 Slc47a1 Slc6a12 Slc6a13 Slc6a20b Smoc1 Snx4 Spag11b
Spata4 Spem1 Spint1 Spsb2 St6gal1 Stag2 Stk33 Styk1 Sun3 Sycp1 Taar9 Tacr2 Me1 Tfcp2l1 Tgfb1 Thbd Tifa Timp1 Tirap Tmem129 Top1mt TPD52L3 Tsks Tspo2 Ube2l6
Ube3d Ucn3 Ugt1a1 Ugt3a1 Unc13c Unc45b Upp1 Vgll1 Vsig10l Vsx1 Vtn Washc4 Wdsub1 Wnt3a Wrn Wtip Xaf1 Zfp551 Zfp580 Zfp711 Zfyve19 Zic4 ZNF226 ZNF384 ZNF449
ZNF778

Down-regulated or lower (300):
Abhd2, Acbd4, Acvr1c, Adam17, Adamts18, Adamts6, Adgrf5, Adgrg4, Akr1b10, Aldh1a3, Alg6, Alkbh1, Angel2, Ankrd28, Ankrd52, Ap3b1, Apex2, Ar, Arl6, Armc1, Asb15, Ascl2, Atg9b, Atoh8, Rad54l,
Aurkb, Avpr1a, Azin1, Bag4, Barx2, Bcl3, Bicc1, Birc3, Bpifb1, Brip1, Bysl, C12ORF10, C19ORF57, C22ORF23, C4ORF22, C9ORF116, C9ORF131, C9ORF9, Capn3, Capsl, Ccdc117, Ccdc134, Ccdc86, Cd300lg, Cd72,
Cd79b, Cdca7, Cdk5, Cenpn, Cetn3, Cimip2b, Cish, Clcn1, Clpx, Cmpk1, Cntn4, Col2a1, Col4a4, Col6a6, Commd10, Cpa3, Cryba4, Cspp1, Cxcr1, Cyb561d2, Dbnl, Ddx3y, Depdc7, Dgkg, Dmbt1,
Dnaja4, Dnajb7, Dnajc17, Drc10, Dusp9, E2f7, Ebf1, Ebi3, Edem1, Efna5, Eid2b, Eif2s1, Emd, Entpd5, Epcam, Eps8l1, Evc, Evi2b, Exoc7, Exosc4, Fabp3, Fam167a, Fam53a, Fam53c, Fam81b,
Fanci, Fbxl6, Filip1, Fjx1, Fmnl3, Fosl1, Foxl1, Galc, Galr2, Gas2l1, Gcnt1, Gnai3, Greb1l, Grhl2, Gsx1, Gucy1b1, Hdac4, Hdgfl2, Hebp2, Hes1, Hivep3, Hlx, Hmgxb3, Hoxb1, Hoxb8,
Hsd17b10, Htatip2, Impg2, Inhbe, Inmt, Ipo13, Ipo5, ISY1-RAB43, Kctd20, Kdm4d, Kdm5d, Kif5c, Klhl32, Lama4, Lemd3, Limd1, Lmf1, Lrrc46, Lrrc8d, Lsm10, Ltc4s, Ly6g6c, Marco, Mbd2, Mcm4,
Med10, Mfrp, Mfsd12, Mgam, Mid1, Mier2, Mindy1, Mllt3, Mr1, Mrpl50, Mrps23, Mrps31, Mxd3, Naglu, Nanos2, Ncor1, Ndufa7, Nectin2, Nfatc1, Nfia, Notch4, Nr2c2ap, Ntaq1, Nudt22, Obscn,
Otol1, P2ry6, Paics, Pcdh8, Pcdh9, Pcdha7, Pdcd6, Per1, Pglyrp3, Phf21b, Phox2a, Pid1, Pkd2l2, Pkn2, Plaat5, Plac8, Plaur, Pnpo, Poc1a, Pot1a, Ppil1, Ppp1r2, Prdm10, Prkab1, Prpf38b,
Prss50, Psmd8, Psme3ip1, Ptgs2, Ptp4a3, Ralgapb, Raver1, Raver2, Rbbp9, Rhbdf1, Riox2, Ripk3, Rnf121, Rpap3, Rpl30, Rps6ka2, Rtn4rl1, Sall3, Scarb1, Sebox, Sec16a, Selenon, Septin1, Sft2d2, Sgip1,
Shmt1, Sipa1l3, Slc10a1, Slc22a3, Slc25a14, Slc30a5, Slc31a1, Slc35d2, Slc35f1, Slc49a4, Slc5a9, Slfnl1, Smtnl2, Socs3, Specc1l, Spen, Spmap2, Srbd1, Srd5a3, Srxn1, Surf4, T, Taf12, Taf6, TAS2R7,
Tbc1d10c, Tbk1, Tctn2, Tfap2d, Tigd4, Tlr9, Tlx2, Tm7sf2, Tmc4, Tmem121, Tmem183a, Tmem186, Tmem209, Tmem54, Tmem62, Tpp2, Trpm5, Ttl, Ttll9, Twf2, Txn2, Txndc12, Tysnd1, Ubxn6, Uchl5,
Upf3b, Usp16, Utp18, Utp25, Vma22, Vps26a, Vps29, Vps52, Wasf1, Wdr74, Wfdc5, Xcl1, Xkr5, Xrra1, Ybx1, Ythdc1, Zbtb2, Zfand3, Zfp3, Zfp428, Zfp503, Zfp579, Zfp628, ZNF395, Zw10

Gene list: intermediate stratum of isLim
